# AAGGUGC

Organism: Rattus norvegicus
Source: miEAA, miRBase Seed family mature

microRNAs (1):
rno-miR-18a-5p
